mir375
Homo sapiens, Harmonizome dataset GeneRIF Biological Term Annotations

microRNA 375. microRNAs (miRNAs) are short (20-24 nt) non-coding RNAs that are involved in post-transcriptional regulation of gene expression in multicellular organisms by affecting both the stability and translation of mRNAs. miRNAs are transcribed by RNA polymerase II as part of capped and polyadenylated primary transcripts (pri-miRNAs) that can be either protein-coding or non-coding. The primary transcript is cleaved by the Drosha ribonuclease III enzyme to produce an approximately 70-nt stem-loop precursor miRNA (pre-miRNA), which is further cleaved by the cytoplasmic Dicer ribonuclease to generate the mature miRNA and antisense miRNA star (miRNA*) products. The mature miRNA is incorporated into a RNA-induced silencing complex (RISC), which recognizes target mRNAs through imperfect base pairing with the miRNA and most commonly results in translational inhibition or destabilization of the target mRNA. The RefSeq represents the predicted microRNA stem-loop. [provided by RefSeq, Sep 2009] (NCBI Entrez Gene Database, 494324)

Set type: biological term
Association: gene-biological term associations from literature-supported statements describing functions of genes
Measurement: association by literature curation

Genes (30):
- MIR215 (microRNA 215)
- MIR451A (microRNA 451a)
- MIR422A (microRNA 422a)
- MIR25 (microRNA 25)
- LDHB (lactate dehydrogenase B)
- CIP2A (cellular inhibitor of PP2A)
- IGF1R (insulin like growth factor 1 receptor)
- ERBB2 (erb-b2 receptor tyrosine kinase 2)
- MIR22 (microRNA 22)
- JAK2 (Janus kinase 2)
- MIR9-2 (microRNA 9-2)
- MTDH (metadherin)
- AKT1 (AKT serine/threonine kinase 1)
- MIR10A (microRNA 10a)
- AR (androgen receptor)
- TP53 (tumor protein p53)
- HNF1A (HNF1 homeobox A)
- MIR375 (microRNA 375)
- CTNNBIP1 (catenin beta interacting protein 1)
- PIK3CA (phosphatidylinositol-4,5-bisphosphate 3-kinase catalytic subunit alpha)
- MIR21 (microRNA 21)
- ASCL1 (achaete-scute family bHLH transcription factor 1)
- MIR7-1 (microRNA 7-1)
- YAP1 (Yes1 associated transcriptional regulator)
- ESR1 (estrogen receptor 1)
- MYC (MYC proto-oncogene, bHLH transcription factor)
- MIR378A (microRNA 378a)
- MIR9-1 (microRNA 9-1)
- MIR223 (microRNA 223)
- PDPK1 (3-phosphoinositide dependent protein kinase 1)
